Organism: Mus musculus
Source: miEAA, GO Annotations indirect mature

microRNAs (8):
- mmu-miR-384-5p
- mmu-miR-30e-5p
- mmu-miR-3073a-3p
- mmu-miR-30d-5p
- mmu-miR-30a-5p
- mmu-miR-30b-5p
- mmu-miR-654-3p
- mmu-miR-30c-5p

microRNA set: behavioral response to nutrient (GO:0051780)
